gallbladder disease
Xenopus tropicalis, Alliance of Genome Resources disease annotations

A gastrointestinal system disease that is located in the gallbladder.

Identifier: DOID:0060262
Synonyms: gall bladder disease; Gall Bladder Diseases; gallbladder diseases
Parent terms: is a biliary tract disease
Child terms with annotated genes: cholelithiasis (9); opisthorchiasis (1); Gallbladder Neoplasms (47); Gallbladder Disease 1 (1)
Evidence codes: IEA electronic annotation

Associated genes (40):
- LOC116412004 (mucin-16-like): marker via orthology, IEA based on MUC16 (Hsa)
- LOC100494747 (mucin-2): marker via orthology, IEA based on MUC2 (Hsa)
- nos2 (nitric oxide synthase 2): marker via orthology, IEA based on NOS2 (Hsa)
- hgf (hepatocyte growth factor): implicated via orthology, IEA based on HGF (Hsa)
- mmp2 (matrix metallopeptidase 2): marker via orthology, IEA based on MMP2 (Hsa)
- LOC101730710 (glutathione S-transferase P 1): implicated via orthology, IEA based on GSTP1 (Hsa)
- LOC100485356 (mucin-2): marker via orthology, IEA based on MUC2 (Hsa)
- ercc2 (excision repair cross-complementation group 2): implicated via orthology, IEA based on ERCC2 (Hsa)
- ptgs2 (prostaglandin-endoperoxide synthase 2): marker via orthology, IEA based on PTGS2 (Hsa) | implicated via orthology, IEA based on PTGS2 (Hsa)
- runx3 (RUNX family transcription factor 3): implicated via orthology, IEA based on RUNX3 (Hsa)
- tgfb1 (transforming growth factor beta 1): implicated via orthology, IEA based on TGFB1 (Hsa)
- thbs1 (thrombospondin 1): marker via orthology, IEA based on THBS1 (Hsa)
- LOC100490280 (mucin-2): marker via orthology, IEA based on MUC2 (Hsa)
- LOC100485405 (mucin-2): marker via orthology, IEA based on MUC2 (Hsa)
- LOC100492329 (mucin-2): marker via orthology, IEA based on MUC2 (Hsa)
- fgf2 (fibroblast growth factor 2): marker via orthology, IEA based on FGF2 (Hsa)
- met (MET proto-oncogene, receptor tyrosine kinase): marker via orthology, IEA based on MET (Hsa)
- erbb3 (erb-b2 receptor tyrosine kinase 3): implicated via orthology, IEA based on ERBB3 (Hsa)
- LOC108647333 (mucin-2-like): marker via orthology, IEA based on MUC5AC (Hsa)
- LOC100498375 (mucin-2): marker via orthology, IEA based on MUC2 (Hsa)
- muc6 (mucin 6, oligomeric mucus/gel-forming): marker via orthology, IEA based on MUC6 (Hsa)
- muc2 (mucin 2, oligomeric mucus/gel-forming): marker via orthology, IEA based on MUC2 (Hsa)
- fscn1 (fascin actin-bundling protein 1): marker via orthology, IEA based on FSCN1 (Hsa)
- LOC105948365 (uncharacterized LOC105948365): marker via orthology, IEA based on IL4R (Hsa)
- il4r (interleukin 4 receptor): marker via orthology, IEA based on IL4R (Hsa)
- il1b (interleukin 1 beta): implicated via orthology, IEA based on IL1B (Hsa)
- LOC100490385 (glutathione S-transferase P 1): implicated via orthology, IEA based on GSTP1 (Hsa)
- faslg (Fas ligand): marker via orthology, IEA based on FASLG (Hsa)
- LOC100497756 (mucin-2): marker via orthology, IEA based on MUC2 (Hsa)
- apc (adenomatous polyposis coli): implicated via orthology, IEA based on APC (Hsa)
- muc4.2 (mucin 4 gene 2): marker via orthology, IEA based on MUC4 (Hsa)
- muc5ac (mucin 5AC, oligomeric mucus/gel-forming): marker via orthology, IEA based on MUC5AC (Hsa)
- LOC105946938 (interleukin-1 beta-like): implicated via orthology, IEA based on IL1B (Hsa)
- muc1 (mucin 1, cell surface associated): marker via orthology, IEA based on MUC1 (Hsa)
- ogg1 (8-oxoguanine DNA glycosylase): implicated via orthology, IEA based on OGG1 (Hsa)
- XB22062350 (provisional ortholog of N-acetyltransferase 2): implicated via orthology, IEA based on NAT2 (Hsa)
- LOC100498223 (mucin-2): marker via orthology, IEA based on MUC2 (Hsa)
- LOC100485197 (mucin-2): marker via orthology, IEA based on MUC2 (Hsa)
- ncam1 (neural cell adhesion molecule 1): marker via orthology, IEA based on NCAM1 (Hsa)
- mgmt (O-6-methylguanine-DNA methyltransferase): marker via orthology, IEA based on MGMT (Hsa) | implicated via orthology, IEA based on MGMT (Hsa)

Further genes annotated to more specific terms (53):
axin2, gli1, clptm1l, egf, LOC116406461, LOC101734865, rbp4, abo, apob, cdk1, cyp1a1, cfl1, LOC100492907, mtus1, pla2g2d, calr, abo.2, rictor, tert, ugt1a1, LOC100491571, junb, cftr, tjp1, cyp17a1,
smad4, ccr2, pot1, tymp, keap1, ptch1, abo.4, LOC116406760, gpx3, il10, cckar, ddr2, LOC100491908, xrcc1, lrp1b, ubr5, LOC100491742, dpyd, gstm1, ace, bub1b, actr3, ifitm1, antxr1, apoe,
birc2, tgfa, rac1
